Compound: fenoterol
Species: Homo sapiens
Database: DSigDB
Evidence: PubChem bioassay activity

Targets (1):
- GLS (glutaminase): Potency 4.4668 uM
